Organism: Rattus norvegicus
Source: Alliance of Genome Resources disease annotations
Evidence codes: IEA electronic annotation

Associated genes (6):
- Vegfa (vascular endothelial growth factor A): marker via orthology, IEA based on VEGFA (Hsa)
- Icam1 (intercellular adhesion molecule 1): marker via orthology, IEA based on ICAM1 (Hsa)
- Il2 (interleukin 2): implicated via orthology, IEA based on IL2 (Hsa)
- F2 (coagulation factor II, thrombin): marker via orthology, IEA based on F2 (Hsa)
- Col17a1 (collagen type XVII alpha 1 chain): implicated via orthology, IEA based on Col17a1 (Mmu)
- Ccl26 (C-C motif chemokine ligand 26): marker via orthology, IEA based on CCL26 (Hsa)

Disease: bullous pemphigoid
A pemphigoid that is characterized by large blisters.
Identifier: DOID:8506
Synonyms: autoimmune bullous skin disease
Parent terms: is a pemphigoid
